C1 inhibitor deficiency
Homo sapiens, Rat Genome Database disease ontology annotations

A complement deficiency that is a functional deficiency in the complement component C1 inhibitor leading to hereditary angioedema (HAE) involving swelling due to leakage of fluid from blood vessels into connective tissue.

Identifier: DOID:0060002
Synonyms: C1 esterase inhibitor deficiency; deficiency of C1 esterase inhibitor
Parent terms: is a complement deficiency
Child terms with annotated genes: hereditary angioedema 1 (3)
Evidence codes: IAGP association of genotype and phenotype

Genes annotated directly (3):
- F12 (coagulation factor XII): IAGP from ClinVar PMID:25741868
- SERPING1 (serpin family G member 1): IAGP from ClinVar PMID:11112899; IAGP from ClinVar PMID:12402344; IAGP from ClinVar PMID:14714307; 5 more
- SLC34A1 (solute carrier family 34 member 1): IAGP from ClinVar PMID:25741868

Further genes annotated to more specific terms (2):
C1S, MAK
